Organism: Mus musculus
Source: Gene Ontology annotations
Aspect: molecular function
Evidence codes: ISO sequence orthology

Genes annotated directly (1):
- Il25 (interleukin 25): enables, ISO PMID:11714825

GO term: interleukin-17E receptor binding
Binding to an interleukin-17E receptor.
Identifier: GO:0030380
Parent terms: is a cytokine receptor binding
